Organism: Mus musculus
Source: Enrichr library miRTarBase 2017
Set type: experimentally supported targets of a microRNA
Resource: http://mirtarbase.mbc.nctu.edu.tw/

Genes (12):
- Nsa2 (NSA2 ribosome biogenesis homolog)
- Phf14 (PHD finger protein 14)
- Cxcl11 (chemokine (C-X-C motif) ligand 11)
- Dusp8 (dual specificity phosphatase 8)
- Tnf (tumor necrosis factor)
- Igf1r (insulin-like growth factor I receptor)
- Mcmdc2 (minichromosome maintenance domain containing 2)
- Ca5b (carbonic anhydrase 5B)
- Clvs1 (clavesin 1)
- Gna14 (guanine nucleotide binding protein, alpha 14)
- Braf (B-Raf proto-oncogene, serine/threonine kinase)
- Tfam (transcription factor A, mitochondrial)

Gene list: mmu-miR-296-3p
